# 5S class rRNA transcription by RNA polymerase III

Organism: Aspergillus nidulans FGSC A4
Source: Gene Ontology annotations
Aspect: biological process
Evidence codes: IBA biological aspect of ancestor

The synthesis of 5S ribosomal RNA (rRNA), or an equivalent rRNA, from a DNA template by RNA polymerase III (Pol III), originating at a type 1 RNA polymerase III promoter.

Genes annotated directly (3):
- ANIA_04949 (transcription factor TFIIIC subunit TFC6): involved in, IBA
- ANIA_07342 (putative TFIIIC transcription initiation factor complex subunits Tfc3): involved in, IBA
- ANIA_07997 (transcription factor TFIIIC subunit TFC1): involved in, IBA

Identifier: GO:0042791
Synonyms: 5S rRNA transcription
Parent terms: is a transcription by RNA polymerase III; is a rRNA transcription
